KCND2-related neurodevelopmental disorder with or without seizures
Homo sapiens, GenCC gene-disease validity submissions

Identifier: MONDO:1040003

Genes (1):
- KCND2 (potassium voltage-gated channel subfamily D member 2): moderate (autosomal dominant, G2P) PMID:24501278 PMID:34245260; moderate (autosomal dominant, ClinGen) PMID:11102480 PMID:24501278
